GO term: mRNA cytidine N-acetyltransferase activity
Species: Bos taurus
Database: Gene Ontology annotations
Description: Catalysis of the reaction: a cytidine in mRNA + acetyl-CoA + ATP + H2O = ADP + an N(4)-acetylcytidine in mRNA + CoA + H+ + phosphate.
Identifier: GO:0106162
Parent terms: is a N-acetyltransferase activity; is a catalytic activity, acting on a nucleic acid
Aspect: molecular function
Evidence codes: IBA biological aspect of ancestor; IEA electronic annotation

Genes annotated directly (1):
- NAT10 (N-acetyltransferase 10): enables, IBA; IEA
